# Mitochondrial Encephalopathy

Organism: Homo sapiens
Source: Harmonizome dataset DisGeNET Gene-Disease Associations
Set type: disease
Association: gene-disease associations curated from genetic association studies
Measurement: genetic association by data aggregation from genome-wide association and other genetic association studies

Genes (29):
FARS2, LYRM7, SLC12A3, AIFM1, PLPBP, CRAT, DNM1L, ATP5F1A, PPARGC1A, NDUFS1, MICOS13, COQ8A, MT-ND3, VARS2, MT-CO3, CLCNKB, TIMM50, BCAP31, SURF1, BCS1L, NEFL, NUBPL, PINK1, NDUFS4, FBXL4,
TWNK, POLG, WARS2, GFM1

Link: https://www.disgenet.org/browser/0/1/0/C1852373
